L-leucine:2-oxoglutarate transaminase activity
Caenorhabditis elegans, Gene Ontology annotations

Catalysis of the reaction:L-leucine + 2-oxoglutarate = 4-methyl-2-oxopentanoate + L-glutamate.

Identifier: GO:0052654
Synonyms: L-leucine aminotransferase activity; L-leucine-2-oxoglutarate transaminase activity
Parent terms: is a branched-chain-amino-acid:2-oxoglutarate transaminase activity
Aspect: molecular function
Evidence codes: IBA biological aspect of ancestor; IEA electronic annotation

Genes annotated directly (2):
- bcat-1 (Branched-chain-amino-acid aminotransferase, cytosolic): enables, IBA; IEA
- Y44A6D.5 (Branched-chain-amino-acid aminotransferase): enables, IBA; IEA
